SK-96365
Homo sapiens, DSigDB

Evidence: PubChem bioassay activity

Targets (2):
- STK33 (serine/threonine kinase 33)
- TDP1 (tyrosyl-DNA phosphodiesterase 1): Potency 5.9576 uM; Potency 7.5002 uM; Potency 18.3564 uM
